Organism: Homo sapiens
Source: Harmonizome dataset GO Biological Process Annotations
Set type: biological process
Association: gene-biological process associations from curated gene annotations
Measurement: association by literature curation

Genes (14):
DVL3 FGF8 FGFR2 GATA6 ISL1 MSX2 NKX2-5 PARVA RARA RARB TBX1 TBX2 TBX20 ZFPM2

Set: outflow tract septum morphogenesis
The process in which the anatomical structures of the outflow tract septum are generated and organized. The outflow tract septum is a partition in the outflow tract. (Gene Ontology, GO_0003148)
Link: http://amigo.geneontology.org/amigo/term/GO:0003148
